mitochondrion to lysosome vesicle-mediated transport
Bos taurus, Gene Ontology annotations

Vesicle-mediated transport of cargo from the mitochondrion to the lysosome, mediated by a mitochondrion-derived vesicle.

Identifier: GO:0099074
Synonyms: mitochondrion to lysosome transport
Parent terms: is a mitochondrial transport; is a lysosomal transport; is a mitochondrion-derived vesicle mediated transport
Aspect: biological process
Evidence codes: IEA electronic annotation

Genes annotated directly (1):
- VPS35 (VPS35 retromer complex component): involved in, IEA
